Gene list: Malme-3M
Species: Homo sapiens
Database: Enrichr library DepMap CRISPR GeneDependency CellLines 2023
Set type: genes whose CRISPR knockout reduces the fitness of a cancer cell line
Resource: https://depmap.org/

Genes (401):
CACNB1, PTK2, TYRO3, PPM1D, SEPHS2, ZNF217, ARL6IP5, ZC3H13, DNAJC30, GPX8, RHOF, KRTAP4-9, CCS, PRRC2C, PPP6C, MAP2K1, MRPL58, ENKD1, ARID2, RFK, SMIM10, MTMR6, TAF11, PALB2, SLC3A2,
MAP3K7, ZFX, COMMD8, OR6B3, GLIPR1L1, MT1HL1, UBAP2L, SUZ12, SLC25A38, SLC71A2, KLF16, ARPC5, GOT2, LSM12, ZNF658, HAPLN2, DUSP4, FAM174C, CARM1, KDM1A, RNF168, UGCG, CDC25A, SLC39A10, GPATCH8,
RSAD1, PRCC, JMJD6, BTAF1, UBFD1, XPO4, ITGAV, TFAP4, PHF12, OR2T2, FERMT2, TAFA3, UCHL5, FAM89B, FADD, PPTC7, NAA30, BRCA1, IFNLR1, TFAP2C, TAF4, PTMS, HCRT, RSPRY1, NIPBL,
GOLGA2, GLRX5, PCYT2, IPPK, CTAGE9, NMNAT1, BCL9, OR4N2, SSX5, AVPR1A, MDM2, NDUFS3, SETDB1, OAZ1, PPP2R2A, DCAF15, SLC4A7, NGLY1, CD6, APH1A, H1-2, ARF6, ATXN2, UQCC3, NDUFA13,
MAPK1, EGLN1, CRTC3, WASF2, SREK1, PPP6R3, H3C11, TRAF2, ATXN7L3, CTDSPL2, MIMS1, COASY, NDUFA2, RNF40, MRPS6, SMIM3, LRRFIP1, NASP, XYLT2, IGFL2, PRKAR1A, SAMD4B, PDE12, ITM2B, STARD3,
JPH4, NFRKB, RPIA, CSNK1A1L, PSMG1, RAB7A, FBXO28, NAGLU, AKR7A3, MITF, ZDHHC24, ELOA, WASHC3, RCOR1, DPY30, RAB6A, GALNT13, ARPP19, ANGPTL6, ZMYM2, IDH3A, SLC25A28, FAM229A, SNAP29, RRAD,
COP1, SLC7A5, BRCA2, XCL2, CNIH4, TOR2A, COX18, EIF5B, KRTAP4-3, PILRA, POC1A, ATP23, SLC2A14, STN1, POLR1G, TSPYL1, SOX10, WAC, MED13L, NDUFB4, BCKDHB, DHRS4, FAM25A, KRTAP19-7, KRTAP10-9,
SOWAHC, COIL, TACC3, IRF4, SPTSSA, KIAA1143, COX8A, MAPRE1, TTC19, PSPC1, MOG, SCG5, MBNL1, DIAPH3, CIT, RHBDF1, CEP131, BRAP, SELENOH, C1orf74, CYB5R4, ZNF593, GLRX3, MATN1, TAFAZZIN,
MED19, SERINC4, MRPL24, PDSS1, ARMC5, AIP, PPM1G, NCOA4, NFE2L3, TIPRL, ANKRD10, SNAI2, RICTOR, NPB, DRAP1, LCE3A, MBTD1, SCYL1, CHKA, TADA1, TUFM, SVBP, CEP43, NPPC, VEZF1,
RFWD3, SCNM1, ITGA9, TRAPPC14, MRPL28, NISCH, PDCD6IP, UBQLN1, SPICE1, SDHB, BARD1, PSTK, HOXA11, GPI, TMEM167A, CASKIN2, ERBB4, AKIRIN1, CIRSR, BRAF, DUXA, E2F3, CHTF18, MT2A, DLX1,
WDR73, VMA21, TLN1, EP300, GAS1, H3C3, PNKD, UXS1, BRK1, ID4, PPME1, NDE1, MEX3A, TAF3, PPCDC, H3C4, ACD, MAP2K2, MRI1, EXOC8, MRPL23, KIF18B, MEAF6, BRD2, KLHL11,
BIRC2, GON7, RMND5A, NOL3, MED24, OR2V1, FAR2, ZMYND8, PRKRIP1, MICALL1, OR9G1, THRAP3, NDUFA5, AHCYL1, NAF1, HNRNPUL2, CEP55, ZFC3H1, EEF1AKMT3, TXNL1, H2AC25, SCARF1, LCMT1, SIGLEC11, CNOT2,
FOXM1, CEP97, SETX, RIN1, C8orf33, CD276, PTP4A1, PXN, HOXC10, COQ2, PDS5A, LSM14A, FAM110D, KAT7, KEAP1, COMMD6, TUBA3C, CIAO2A, ZDHHC11, PIF1, TMF1, MZT2A, EHMT2, TESMIN, GJA3,
MUS81, ILRUN, TKT, PIK3R4, KLF5, MALL, OBSL1, NEDD9, H3-3B, FKBP1A, CS, SLC20A1, TFAP2A, WDR48, MAPKAPK5, PCMT1, MAIP1, GTF2H5, ZZZ3, CASC3, DPM3, TSNAX, MCMBP, KIF2C, NUTM2A,
WASHC5, PDCD5, UBE2V1, DDI2, ASF1B, H4C1, LARP6, KLRC2, MED23, ZEB2, ERCC6L2, LMOD3, DUSP6, MAPK6, TOMM5, COX6A2, CC2D1B, ISCA1, SPACDR, DNAJA1, MED10, HEATR3, MTRF1L, CCDC22, KNG1,
CUL2, COMMD3, MED15, SOX9, HNRNPA1L2, COX6C, CDK6, UNC50, CLPP, DUSP8, SLC38A2, IER5L, MAP6D1, PSMD9, MRPL14, UQCC1, NDUFA6, C18ORF21, PCM1, MAP1LC3B, TEFM, KRAS, VPS29, DAXX, PIM3,
RBM12
